Organism: Homo sapiens
Source: Enrichr library Rummagene kinases
Set type: gene sets mined from supplementary tables of open-access papers
Resource: https://rummagene.com/

Genes (87):
A2M, ACTB, ACTG1, ADAMTS9, ANXA1, ARHGEF3, ARID5B, ATP13A3, C1S, C3, C7, CALD1, CALHM4, CAVIN3, CCDC3, CCL2, CD34, CDH13, CEACAM1, CEACAM5, CEACAM6, CEACAM7, CFD, COL15A1, CXCL12,
DCN, EDN1, EFR3B, EMCN, ETS2, FABP4, FADS3, FAM43A, FEZ2, GIMAP7, GNAI1, GPRC5B, HERC1, HERC2, HMCN1, IGFBP5, IGFBP7, IL15, KCNJ1, KDR, LGALS3, LMCD1, MAP3K8, MEOX1, MGST1,
MYCT1, MYH6, NDNF, NEURL1, NR5A2, PALS1, PDGFB, PLA2G2A, PLK2, PNRC1, PSG1, PSG3, PSG4, PSG6, PSG7, PSG8, PSG9, PTMA, RAMP3, RASGRP3, RASSF9, RGS5, S100A6, SLC38A2, SOCS3,
SREBF1, STEAP4, TBX3, TIMP1, TM4SF1, TNFSF10, TRIML2, UBE2J1, UNC119B, ZFP36L2, ZFP82, ZNF608

Set: PMC9528698-NIHMS1835045-supplement-Supp Table 34 4.Xlsx-Control TTN-Gene TTN
Study: PMC9528698
